Organism: Mus musculus
Source: Gene Ontology annotations
Aspect: biological process
Evidence codes: IEA electronic annotation; IMP mutant phenotype; ISO sequence orthology; ISS sequence or structural similarity

Genes annotated directly (5):
- Adra2c (adrenergic receptor, alpha 2c): involved in, ISS; IEA; ISO
- Adra2a (adrenergic receptor, alpha 2a): involved in, IMP PMID:10647009
- Ghsr (growth hormone secretagogue receptor): involved in, ISO; IEA
- P2ry1 (purinergic receptor P2Y, G-protein coupled 1): involved in, ISO; IEA
- Crh (corticotropin releasing hormone): involved in, ISO; IEA

Genes annotated directly: involved in, ISO (6):
- Crhr2 (corticotropin releasing hormone receptor 2)
- Hc (hemolytic complement)
- Ptger3 (prostaglandin E receptor 3 (subtype EP3))
- P2ry12 (purinergic receptor P2Y, G-protein coupled 12)
- Agtr2 (angiotensin II receptor, type 2)
- Ptgs1 (prostaglandin-endoperoxide synthase 1)

GO term: negative regulation of norepinephrine secretion
Any process that decreases the frequency, rate or extent of the regulated release of norepinephrine.
Identifier: GO:0010700
Parent terms: is a regulation of norepinephrine secretion; is a negative regulation of catecholamine secretion
Regulates: negatively regulates norepinephrine secretion
